Organism: Arabidopsis thaliana
Source: Gene Ontology annotations
Aspect: biological process
Evidence codes: IDA direct assay

Genes annotated directly (1):
- UCN (Protein kinase superfamily protein): acts upstream of or within, IDA PMID:22927420

GO term: protein trans-autophosphorylation
The phosphorylation by a protein of a residue on an identical protein. For example, phosphorylation by the other kinase within a homodimer.
Identifier: GO:0036290
Synonyms: trans-autophosphorylation
Parent terms: is a protein autophosphorylation
